# DG(18:3n3/0:0/20:4n3)

Organism: Homo sapiens
Source: Harmonizome dataset HMDB Metabolites of Enzymes
Set type: metabolite
Association: protein-metabolite associations by manual literature curation
Measurement: association by literature curation

Genes (108):
PLCH1 LPL AWAT1 ROCK1 PCYT1A DAGLA PLEKHM3 DAGLB DGAT2 RASGRP4 PLEKHM1 DGKE PNLIP PRKCA UNC13B AWAT2 SGMS1 PRKCH DGAT2L6 CDIPT LIPG CDS2 SGMS2 CDC42BPA PLPP3
LIPC DGKB ARHGEF28 DEF8 DGKG PLCB2 ARHGEF2 CDC42BPB STAC3 PLCD1 RASGRP2 CHPT1 ARHGAP45 MOGAT1 PRKD2 DGKQ VAV2 LIPE SLC27A1 PLCG2 GAL3ST1 DGKK PRKD3 PRKCI CDC42BPG
PRKD1 PLPP2 ROCK2 MOGAT2 PLCH2 PLCZ1 TRPC3 MOGAT3 PRKCQ RAF1 CIT CDS1 PNLIPRP2 PNPLA3 PLCD4 RASGRP1 DGKA UNC13A PNPLA4 PRKCE PRKCD PRKCB PITPNM1 TRPC7 MYO9B
LIPF GMIP CEL PRKCZ PLPP1 RASSF1 PNLIPRP3 DGKD ARHGAP29 PNPLA2 PLCB1 AKAP13 PLCB4 DGKI RAPGEF2 ARAF PRKCG UNC13C TNS2 DGKH VAV3 KSR1 PNLIPRP1 PLCE1 BRAF
PLCB3 PGS1 AGK KSR2 PLCD3 PLCG1 DGAT1 TRPC6

Link: http://www.hmdb.ca/metabolites/HMDB56368
